Disease: retinitis pigmentosa 17
Species: Homo sapiens
Database: GenCC gene-disease validity submissions
Identifier: MONDO:0010945

Genes (1):
- CA4 (carbonic anhydrase 4): strong (autosomal dominant, Labcorp Genetics (formerly Invitae)) PMID:7581389 PMID:15090652
